GO term: organophosphate catabolic process
Species: Canis lupus familiaris
Database: Gene Ontology annotations
Description: The chemical reactions and pathways resulting in the breakdown of organophosphates, any phosphate-containing organic compound.
Identifier: GO:0046434
Synonyms: organophosphate breakdown; organophosphate catabolism; organophosphate degradation
Parent terms: is a catabolic process; is a organophosphate metabolic process
Child terms with annotated genes: phospholipid catabolic process (34); pyridoxal 5'-phosphate catabolic process (1); glycerol-3-phosphate catabolic process (2); deoxyribose phosphate catabolic process (17); inositol phosphate catabolic process (2); nucleoside phosphate catabolic process (135)
Aspect: biological process
Evidence codes: IEA electronic annotation

Genes annotated directly (1):
- PON1 (paraoxonase 1): involved in, IEA

Further genes annotated to more specific terms (173):
SMPD4, A0A8I3P3Q2, NT5M, PDE2A, HK1, SMPD2, PLBD1, PLCG1, ABHD12, BPGM, CNP, ENTPD2, FHIT, PLA2G4E, A0A8I3MN01, PLA2G15, PGAM2, PDXP, ENO4, PLD1, ACAT1, NT5C, A0A8I3QPR4, HKDC1, PKM,
LOC102154094, ENTPD5, UPP1, NT5C1B, A0A8I3NBV4, ABCD1, ALDOA, HK2, DPYS, PLA2G7, NUDT8, NUDT3, A0A8I3MEA4, PDE8A, SMPDL3B, A0A8I3NQC7, NUDT17, ENTPD1, A0A8I3MKR6, PFKP, A0A8I3NMM1, GPD1, NUDT7, LOC106559724, PARP14,
LOC106558132, UCP2, A0A8I3P771, VCP, GPI, PLA2G4A, ABHD12B, A0A8I3PG32, GPCPD1, ALDOB, ABHD16A, PDE9A, A0A8I3P4M1, A0A8I3PH64, PNP, PLA2G4B, A0A8I3MHN8, LOC106558049, A0A8I3QBL2, A0A8I3P8S6, LOC119879134, PLPP6, NT5C1A, LOC100684571, SMPD1,
SAMHD1, PDE4A, A0A8I3MSK5, ENTPD3, DUT, ITPA, ADPGK, LOC106560188, ENO3, A0A8I3PHH5, PDE4D, ENTPD6, LOC100683724, A0A8I3ML02, A0A8I3PS87, A0A8I3N1E7, A0A8I3N486, NME1, LOC481849, LOC102151775, LOC119877479, A0A8I3Q7R7, DERA, A0A8I3N5H2, PGK1,
A0A8I3P2H8, GAPDH, ACOT7, ABHD6, PLA2G4D, PDE5A, A0A8I3N6A4, ENO1, LOC100688969, SMPD3, PFKL, SMPD5, PGAM1, NT5E, DNPH1, PKLR, NUDT15, NNMT, SMPDL3A, A0A8I3RXP1, A0A8I3RTT0, A0A8I3NSX3, ABHD16B, A0A8I3S0H7, PFKM,
A0A8I3RUK5, A0A8I3P6L0, LOC477441, PLD2, NUDT18, ENO2, A0A8I3MNX6, GAPDHS, TPI1, ANGPTL3, A0A8I3P8C1, APOA2, NUDT4, PLBD2, HDDC2, GDPD1, NUDT12, PLA2G4F, PLCG2, A0A8I3S562, A0A8I3PZE8, A0A8I3PT58, PRDX6, MLYCD, ENTPD7,
MMUT, ENPP2, HK3, A0A8I3N362, HPRT1, PDE4B, PDE8B, GPD1L, PNPLA7, ALDOC, SARM1, DCTPP1, ENTPD8, ADA, ENTPD4, GDPD3, XDH, A0A8I3S9R2, NUDT19, URAD, PDE4C, PGK2, GCK
